SLX4
Homo sapiens, Harmonizome dataset Pathway Commons Protein-Protein Interactions

SLX4 structure-specific endonuclease subunit. This gene encodes a structure-specific endonuclease subunit. The encoded protein contains a central BTB domain and it forms a multiprotein complex with the ERCC4(XPF)-ERCC1, MUS81-EME1, and SLX1 endonucleases, and also associates with MSH2/MSH3 mismatch repair complex, telomere binding complex TERF2(TRF2)-TERF2IP(RAP1), the protein kinase PLK1 and the uncharacterized protein C20orf94. The multiprotein complex is required for repair of specific types of DNA lesions and is critical for cellular responses to replication fork failure. The encoded protein acts as a docking platform for the assembly of multiple structure-specific endonucleases.[provided by RefSeq, Jan 2011] (NCBI Entrez Gene Database, 84464)

Link: http://www.ncbi.nlm.nih.gov/gene/84464
Set type: interacting protein
Association: protein-protein associations from low-throughput or high-throughput protein-protein interaction data
Measurement: association by data aggregation

Genes (230):
AASDHPPT, AHCYL1, AHCYL2, AKAP11, ALB, ALKBH2, ANKRD17, ANXA1, AP3M1, APP, ASPRV1, ATG3, ATG4B, ATG7, ATM, ATP5MK, ATP5PO, BAG5, BICD2, BORA, C11orf58, CALM1, CALML3, CALML5, CAND1,
CDSN, CEP97, CHEK1, CNN3, COPG1, COPS7A, CSNK2A1, CSNK2B, CTTN, CUL1, CUL4A, CWC15, DCAF1, DCAF10, DCLRE1B, DDA1, DDB1, DDX20, DDX24, DDX39A, DEPDC7, DMWD, DNAJB6, DNAJC9, DSC1,
EME1, EPB41L3, ERCC1, ERCC4, ERCC6L, F7, FABP5, FARSB, FBXW4, FKBP10, FLG, FLNA, FTO, GABARAP, GABARAPL1, GEMIN4, GEMIN6, GFM1, GFM2, GID8, GNPAT, GPATCH4, GPHN, GPN3, GYS1,
HAUS1, HAUS5, HAUS8, HCFC1, HOXB9, HOXC9, HP, HSPB1, HUWE1, IGHA1, IGHM, IGKV1-5, IGLC1, IPO7, KEAP1, KIF24, KNSTRN, KPNA1, KPNA3, KPNA4, KRT3, KRT4, KRT84, LARP7, LRRC1,
MAGED1, MEPCE, MICU1, MKLN1, MRPL15, MRPL41, MRPL44, MRPL58, MRPL9, MRPS11, MRPS16, MRPS21, MRPS31, MSH2, MSH3, MSH6, MUS81, MYH11, MYO1C, NCAPD3, NMD3, NOP53, NRDC, NRF1, NSUN2,
NUP153, NUP155, NUP188, NUP214, NUP50, NUP93, PAGR1, PARK7, PARP1, PCNA, PDCD2L, PEX5, PGAM5, PIN1, PLK1, PLS3, PNMA2, POLR2G, PPM1G, PPP2R2C, PPP2R2D, PPP2R3A, PRKCI, PRPF31, PRRC1,
PSMA1, PSMA2, PSMA3, PSMA4, PSMA5, PSMA6, PSMA7, PSMB1, PSMB2, PSMB3, PSMB4, PSMB5, PSMD11, PSMD6, PSME3, PSME3IP1, RAD54L2, RAI14, RAN, RANBP2, RANBP9, RANGAP1, RGPD8, RNASEH1, RNF138,
RNF20, RNH1, RPN1, RRBP1, S100A8, SART1, SCRIB, SDE2, SEH1L, SERPINA1, SERPINB4, SERPINB5, SLC25A1, SLC25A13, SLC5A3, SLIRP, SLX1B, SLX4IP, SMN2, SPAG5, SPAG9, SPRTN, SQSTM1, SRPX, STK4,
STRAP, STXBP4, SUMO1, SUMO2, SYNE2, TBC1D4, TCOF1, TERF2, TERF2IP, TEX10, TF, TGM3, TIMM17B, TIMM44, TIPRL, TK1, TOPBP1, TRIOBP, TSPYL1, TTLL12, UBA5, UBC, UBE2O, UBR5, UQCRC2,
VARS1, VCP, WDCP, ZNF282, ZYX
